ST18 (ST18 C2H2C-type zinc finger transcription factor)
Homo sapiens, ChEA3, Enrichr query co-occurrence library

Content: the 300 genes that most often appear with the factor in gene lists submitted for enrichment analysis

Co-occurring genes (297):
CACNA1A, PROX1, CDH19, NEUROD1, CHD6, LPAR1, PXDN, NRXN1, PTPRD, ELAVL4, SNAP25, PLPPR3, SCN3A, SCG2, PKMYT1, INSM1, RUNX1T1, ZEB2, PTP4A3, CADPS, RTN1, NRCAM, METAP2, CXCR4, SERPINB8,
DACH1, DCX, CHGA, TOX, NCOA3, SYT1, ETV1, NFIA, CADPS2, MRTFA, RGS18, AURKB, DOCK10, LHFPL3, CNTN2, ENPP2, DLEC1, VCAN, MYT1L, RIMS2, NPPC, ERMN, MAP1B, HOOK1, KIF5C,
NOL4, DNER, PLXNA2, PLCB1, GRIK5, NELL2, NFASC, CNTNAP2, GRIA2, IGFBP5, RAB3C, CADM1, PTPRN2, PCSK2, NCAM1, ASCL1, ADGRB3, AFF3, ESRRG, CHGB, RIMBP2, DCC, CXXC1, SGCG, EBF1,
CHD7, PLP1, ROBO2, KCNB2, ANK1, ZBTB20, PTPRU, CACNA2D1, KCNMA1, ZFHX4, EGR1, DDR2, EYA1, NEFM, CPLX2, ELAVL2, DUSP4, HDAC9, NFIB, GABRB3, DDC, SGK3, TAGLN3, ANLN, NCKAP5,
PREX2, INA, RGS4, RORA, ANK2, DDX11, SYT4, LRIG1, DCLK1, NTRK2, ADGRV1, HHAT, CLDN11, CELF3, NRP1, ERBB4, CTNNA2, TENM4, FOS, GAP43, DPYSL2, TRPS1, SLC8A1, LRP1B, TENM2,
NAV2, PCDH9, PAX6, RELN, PCSK1, SULF1, FMN2, LGALS12, CDH2, CELF4, ADGRL3, ANK3, CA2, ALDH1A1, HOOK3, FAT3, PLXNC1, TRPM2, ZFHX3, ROBO1, AUTS2, LPL, EPHB1, SYNE1, STMN2,
CREB5, CHN2, CACNA1E, KIT, FZD9, TCF7L2, NMNAT2, KIF1A, SPOCK3, STXBP5L, SEMA6D, NCALD, NDRG1, PCLO, NRXN3, HHIP, MYCBP2, CXCL10, SGK1, CPM, RBFOX1, CXXC4, FN1, CRMP1, BCL11A,
CNTN4, MPP2, RAPGEF5, LGALSL, PLCL1, CELF2, NEGR1, EPHA5, LMO3, GDAP1, MEF2C, NR4A2, PCDHB16, SYT13, SORBS2, SOX5, EPHA4, TMCC3, BACH2, DPP6, FRMD4B, DGKB, MAFB, ANKS1B, EPHA3,
SCN9A, BTG2, UNC80, PDE1C, BHLHE40, AKAP6, FRMD4A, LRCH4, DST, PEX5L, GNG2, THBS1, CAMK2B, CELSR1, DPP10, NPTX1, NPAS3, GNG4, PTPRN, FMNL2, SLC7A11, EDIL3, SEMA5A, TGFB2, GPR37,
CCND2, PPFIA2, RGS16, ATF3, ZBTB16, PTPRT, OLFM1, EPHA7, TMEM163, RAPGEF4, ST8SIA4, PADI2, SOX11, ELMO1, TNS1, CDK18, GNAO1, FGFR1, PHYHIPL, ITGB8, MTSS1, HOOK2, OPCML, SPOCK1, ISL1,
GADD45G, KCTD12, PRUNE2, CD44, SORL1, SCN3B, ALCAM, GATM, CDKN1C, CLSTN2, BCL11B, LSAMP, DLGAP1, KCNH8, MET, MTUS1, BASP1, B3GALT2, SCG5, PGAP1, NEBL, MEIS2, BHLHE22, ADCY1, VIM,
FOXP2, SLIT3, MYO1B, RALYL, NPTX2, PTPRZ1, SOX6, GRIA1, CDKN1A, RGS2, PTGS2, FSTL5, NAV3, UNC5C, KIF5A, CNTN1, NAV1, PRKCSH, SEZ6L, THSD7A, TRPM3, GSN
